# thiazole synthase activity

Organism: Escherichia coli K-12
Source: Gene Ontology annotations
Aspect: molecular function
Evidence codes: IEA electronic annotation

Catalysis of the reaction: 1-deoxy-D-xylulose 5-phosphate + 2-iminoacetate + [sulfur-carrier protein ThiS]-C-terminal Gly-NH-CH2-C(O)SH = 2-[(2R,5Z)-2-carboxy-4-methylthiazol-5(2H)-ylidene]ethyl phosphate + [sulfur-carrier protein ThiS]-C-terminal Gly-Gly + 2 H+ + 2 H2O.

Genes annotated directly (1):
- thiG (1-deoxy-D-xylulose 5-phosphate:thiol sulfurtransferase): enables, IEA

Identifier: GO:1990107
Synonyms: 1-deoxy-D-xylulose 5-phosphate:thiol sulfurtransferase activity
Parent terms: is a sulfurtransferase activity
